Set: HMG box domain binding
Species: Homo sapiens
Database: Harmonizome dataset GO Molecular Function Annotations 2023
Description: Interacting selectively and non-covalently with an HMG box domain, a protein domain that consists of three helices in an irregular array. HMG-box domains are found in one or more copies in HMG-box proteins, which form a large, diverse family involved in the regulation of DNA-dependent processes such as transcription, replication, and strand repair, all of which require the bending and unwinding of chromatin. (Gene Ontology, GO_0071837)
Link: http://amigo.geneontology.org/amigo/term/GO:0071837
Set type: molecular function
Association: gene-molecular function associations from curated gene annotations
Measurement: association by literature curation

Genes (1):
GATA3
